# ZNF304 (zinc finger protein 304)

Organism: Homo sapiens
Source: ChEA3 tissue library, liver
Content: genes co-expressed with the factor in samples of this tissue

Co-expressed genes (300):
DYNC1LI2, ZSCAN12, AMMECR1L, SF3B1, SLC9A6, ZNF137P, ZNF256, ZNF416, SP3, MAP3K7, POLR2B, PRDM10, ZNF211, RASA1, ZNF629, ZNF607, MEX3C, RPL7AP10, RALGAPB, RAB3GAP1, SMG6, SMARCAD1, ZNF845, PGBD1, SLC25A36,
ZNF146, ZFP28, FAR1, EPG5, ZNF197, SMARCA5, KDM3B, POFUT2, ZNF614, ZNF229, FXR1, UBE2Q2, ZNF548, FOXJ3, ZBTB40, CRAMP1, PRDM4, SPTY2D1, ZNF12, USP32P3, GALNT7, SPTLC1, VN1R81P, ZNF550, NCBP3,
CSNK2A1, CCNJ, ANKIB1, PABPC4, ZNF329, EXOC1, GNB3, ZNF525, KDM5B, DYRK1A, UHRF2, ZSCAN20, OGA, KIDINS220, STXBP5, ZNF432, EDA2R, ZSCAN32, DDB1, ADAM17, ATXN1L, ATXN7L3, SCAF8, ZNF547, MIER3,
RBM5, EXD2, ZNF532, EDRF1, ZNF627, RP13-39P12.2, ZNF418, ZNF841, ZNF761, WDR11, ZNF354C, MTX3, ZNF671, DHX15, DLG5, TBC1D3B, ZNF449, ZDHHC7, ZNF419, SLC71A2, GTF2I, ZNF17, ZNF222, SEC31A, ZNF415,
SEC24C, BTN2A3P, FAF2, RPS6KB1, OCRL, RANP4, GOLGA3, ZNF286A, LSM11, ZNF404, TRPC1, COL4A5, RYK, ZNF530, BRD2, RIC1, WDR82, OXSR1, PAFAH1B1, PIKFYVE, ZNF549, RCOR1, CAND1, RP11-428P16.2, ZIK1,
TP53BP1, WASHC2A, RGP1, PBX2, ZMYM4, FBXO11, ZNF543, FKBP10, ZNF134, XPO1, ADO, SENP6, WASHC2C, DNA2, UBR5, GTF3C3, FBXW8, TNPO2, IGF2BP2, ATP8B2, EMC1, YAP1, PPP1R8, TAF1, TSC1,
FAM219B, FAM168B, DDX6, PPP2R3A, TRIP12, GFOD3P, SPART, TNFRSF10B, ACIN1, AC084219.2, MATR3, CTBP2, RHOBTB3, SLC9A7, KHNYN, JRKL, C22orf23, ADD1, YTHDC1, WDFY3, ZNF510, ZNF417, ZNF225, MFN1, CTD-2331H12.8,
THRAP3, KDM5C, RP11-598P20.3, ZNF551, RP11-100G15.7, ZMYM3, DDX42, CAPRIN1, DDX17, PLCG1, RANBP2, ZC3H7A, CLTC, ZNF558, NR2C2, MFAP3, PPP6R3, TNKS2, ZNF75D, ZNF160, ZNF649, RHOBTB2, CHD4, G3BP2, UNC119B,
ZKSCAN2, LEMD3, UBXN7, BTAF1, NSD3, HMGXB3, PDPK1, SPIN1, ASXL1, PAXBP1, ADNP2, HNRNPK, INO80, SPAG9, NFYA, CTD-2331H12.5, SPIN4, ZNF322, GLS, SOS1, UBA6, TET3, DPY19L3, STX6, ERCC3,
FAM53C, GANAB, RPL7L1, TMF1, JOSD1, HYCC1, SECISBP2L, CCDC6, GPR107, ZNF263, ZNF772, ZNF14, CSNK1A1, GOLGA2P10, RP11-488L18.4, SCRN1, GOLGA2, HP1BP3, PCYT1A, PTBP3, RBAK, PHF6, ETF1, NUP133, GJA1,
COPB2, VPS39, PTPDC1, FBXO30, ZNF518B, FKTN, ATP7A, GBF1, NAP1L4P1, DHX32, PHF13, YKT6, RBFOX2, ANKRD42, NSMAF, PHF2, EIF3A, ZNF175, CDK15, ZSCAN29, ARMCX2, ZSCAN25, GTF3C4, CNOT1, BCAT1,
ZNF154, MTMR1, OSBPL8, KRR1P1, CCDC93, TTC3, HDLBP, ZNF204P, TASOR2, ARHGEF17, ACTR8, C10orf88, GPN2, SEMA7A, WDR6, GTF3C1, PIGCP1, GSE1, ZNF827, ZDHHC20, PCNX4, BTN2A1, SYNJ2, PIGG, PALB2
